Organism: Homo sapiens
Source: DisGeNET, all sources
Class: Disease or Syndrome

Score below 0.1, mostly text-mined (41):
- IFNG (interferon gamma)
- CXCL10 (C-X-C motif chemokine ligand 10)
- CXCL9 (C-X-C motif chemokine ligand 9)
- MMP9 (matrix metallopeptidase 9)
- TNF (tumor necrosis factor)
- ANXA1 (annexin A1)
- CCNH (cyclin H)
- CD8B (CD8 subunit beta)
- CRP (C-reactive protein)
- DYNC1H1 (dynein cytoplasmic 1 heavy chain 1)
- EPHA5 (EPH receptor A5)
- FCN2 (ficolin 2)
- GCHFR (GTP cyclohydrolase I feedback regulator)
- CXCL1 (C-X-C motif chemokine ligand 1)
- HNRNPD (heterogeneous nuclear ribonucleoprotein D)
- IL1B (interleukin 1 beta)
- IL10 (interleukin 10)
- IL12A (interleukin 12A)
- MMP10 (matrix metallopeptidase 10)
- MNAT1 (MNAT1 component of CDK activating kinase)
- PAM (peptidylglycine alpha-amidating monooxygenase)
- PRH1 (proline rich protein HaeIII subfamily 1)
- PRH2 (proline rich protein HaeIII subfamily 2)
- CCL3 (C-C motif chemokine ligand 3)
- CCL4 (C-C motif chemokine ligand 4)
- CXCL11 (C-X-C motif chemokine ligand 11)
- TLR1 (toll like receptor 1)
- CDK5R1 (cyclin dependent kinase 5 regulatory subunit 1)
- CXCL13 (C-X-C motif chemokine ligand 13)
- DCTN3 (dynactin subunit 3)
- CHP1 (calcineurin like EF-hand protein 1)
- PHB2 (prohibitin 2)
- LRIT1 (leucine rich repeat, Ig-like and transmembrane domains 1)
- HPGDS (hematopoietic prostaglandin D synthase)
- NUP37 (nucleoporin 37)
- SHCBP1 (SHC binding and spindle associated 1)
- CDCA5 (cell division cycle associated 5)
- SLCO6A1 (solute carrier organic anion transporter family member 6A1)
- UBXN2B (UBX domain protein 2B)
- GSTK1 (glutathione S-transferase kappa 1)
- UPK3B (uroplakin 3B)

Disease: Erythema Chronicum Migrans
UMLS: C0014740
